developmental and epileptic encephalopathy 46
Caenorhabditis elegans, Alliance of Genome Resources disease annotations

A developmental and epileptic encephalopathy characterized by onset in the first months or years of life of intractable seizures, global developmental delay, failure to thrive, hypotonia, hyperreflexia, and variably impaired intellectual development that has material basis in heterozygous mutation in the GRIN2D gene on chromosome 19q13.

Identifier: DOID:0080456
Synonyms: DEE46; early infantile epileptic encephalopathy 46; EIEE46; GRIN2D-RELATED CONDITION
Parent terms: is a early infantile epileptic encephalopathy; is a autosomal dominant disease; is a developmental and epileptic encephalopathy
Evidence codes: IEA electronic annotation

Associated genes (1):
- nmr-2 (Ionotropic glutamate receptor C-terminal domain-containing protein;PBPe domain-containing protein): implicated via orthology, IEA based on GRIN2D (Hsa), Grin2d (Mmu)
